Disease: cryptogenic organizing pneumonia
Species: Xenopus tropicalis
Database: Alliance of Genome Resources disease annotations
Description: An idiopathic interstitial pneumonia characterized by lung inflammation and scarring that obstructs the small airways and air sacs of the lungs (alveoli). A flu-like illness, with a cough, fever, a feeling of illness (malaise), fatigue, and weight loss, heralds the onset in about 50% of people. Frequent presence of crackling sounds (called Velcro crackles) when the doctor listens with a stethoscope.
Identifier: DOID:0050157
Synonyms: BOOP; bronchiolitis obliterans organising pneumonia; bronchiolitis obliterans organizing pneumonia; cryptogenic organising pneumonia; Cryptogenic organising pneumonitis; Cryptogenic Organizing Pneumonias
Parent terms: is a idiopathic interstitial pneumonia; is a Organizing Pneumonia
Evidence codes: IEA electronic annotation

Associated genes (1):
- tnfrsf1a (TNF receptor superfamily member 1A): marker via orthology, IEA based on TNFRSF1A (Hsa)
